anaphase-promoting complex binding
Danio rerio, Gene Ontology annotations

Binding to an anaphase-promoting complex. A ubiquitin ligase complex that degrades mitotic cyclins and anaphase inhibitory protein, thereby triggering sister chromatid separation and exit from mitosis.

Identifier: GO:0010997
Synonyms: APC binding
Parent terms: is a protein-containing complex binding
Aspect: molecular function
Evidence codes: IBA biological aspect of ancestor; IEA electronic annotation

Genes annotated directly (2):
- cdc20 (cell division cycle 20 homolog): enables, IEA; IBA
- fzr1b (fizzy and cell division cycle 20 related 1b): enables, IEA; IBA
